# Intrauterine growth restriction-short stature-early adult-onset diabetes syndrome ORPHA:436144

Organism: Homo sapiens
Source: Enrichr library Orphanet Augmented 2021
Set type: genes associated with a disease
Resource: http://www.orphadata.org/

Genes (101):
ADAMTS10, ALPL, AQP1, ARAP3, ARHGAP6, ARHGEF40, BIN1, C1QTNF4, CACNA2D3, CDKN1C, CEBPD, CKB, CLDN5, CMTM5, CNTFR, CYYR1, DCHS1, DDAH2, DES, DLK1, ECRG4, EMC10, FBLN2, FOXO4, FXYD6,
GABARAP, GABARAPL1, GADD45G, GAS1, GP1BB, GPR162, HDAC5, IFITM3, IQSEC3, IRAG1, IRS2, JUND, KCNA5, KLHDC8B, LCNL1, LMTK1, LPL, LRP3, LYNX1, MAFB, MAGEL2, MAP1LC3A, MN1, MRAS, MTURN,
MYL3, MYL9, NATD1, NCAM1, NDN, NEURL1, OAZ2, OLFM1, OSBPL5, PALM, PDE2A, PDK4, PDZD4, PGAM2, PINK1, PLAAT5, PLPP7, PNMA8B, PNMT, PPP1R14A, PPP1R1A, PRSS50, PTGDS, PTH1R, RHOB,
RNF130, RTN1, SELENOW, SEPTIN5, SERPING1, SEZ6L, SFRP2, SHC2, SLC22A17, SMARCD3, SNCA, SNN, TAMALIN, TCN2, TIMP2, TMEM132C, TMEM88, TPPP3, TSC22D1, TSPAN18, WDR13, WDR86, WLS, ZNF358, ZNF467,
ZSCAN18
